Arachnoid Cysts
Homo sapiens, Harmonizome dataset DisGeNET Gene-Disease Associations

Link: https://www.disgenet.org/browser/0/1/0/C0078981
Set type: disease
Association: gene-disease associations curated from genetic association studies
Measurement: genetic association by data aggregation from genome-wide association and other genetic association studies

Genes (31):
FGFR1, TYMS, ZIC2, SPAST, NID1, NEK1, POLR3H, ARID2, FOXC2, TICRR, PHIP, CSF2, HDAC8, DNAJC19, NOTCH3, SLC12A2, HOXD4, RTTN, SON, SHANK3, ACO2, COL1A2, FGFR2, SACS, KIF7,
SOX2, GPSM2, PUS3, OFD1, WNT1, LAMC2
